ZBED2 (zinc finger BED-type containing 2)
Homo sapiens, TransmiR v3, ChIP-seq

Level 1: binding at a predicted promoter (45):
- hsa-mir-6857
- hsa-mir-5584
- hsa-mir-6773
- hsa-mir-197
- hsa-mir-612
- hsa-mir-4666a
- hsa-mir-424
- hsa-mir-12136
- hsa-mir-6800
- hsa-mir-638
- hsa-mir-4726
- hsa-mir-6777
- hsa-mir-6748
- hsa-mir-345
- hsa-mir-632
- hsa-mir-1306
- hsa-mir-670
- hsa-mir-4521
- hsa-mir-5004
- hsa-mir-4449
- hsa-mir-4797
- hsa-mir-33b
- hsa-mir-4748
- hsa-mir-4734
- hsa-mir-7976
- hsa-mir-4638
- hsa-mir-3927
- hsa-mir-6825
- hsa-mir-503
- hsa-mir-129-2
- hsa-mir-3618
- hsa-mir-5787
- hsa-mir-6743
- hsa-mir-12119
- hsa-mir-6505
- hsa-mir-5697
- hsa-mir-564
- hsa-mir-3137
- hsa-mir-4511
- hsa-mir-6793
- hsa-mir-4258
- hsa-mir-548s
- hsa-mir-10392
- hsa-mir-760
- hsa-mir-4753

Level 2: binding at a promoter supported by high-throughput data (39):
hsa-mir-3136, hsa-mir-7111, hsa-mir-5091, hsa-mir-554, hsa-mir-2277, hsa-mir-4793, hsa-mir-6805, hsa-mir-6758, hsa-mir-3138, hsa-mir-4741, hsa-mir-4644, hsa-mir-6766, hsa-mir-1254-1, hsa-mir-761, hsa-mir-4459, hsa-mir-4782, hsa-mir-1292, hsa-mir-6806, hsa-mir-6755, hsa-mir-581, hsa-mir-6751, hsa-mir-567, hsa-mir-4461, hsa-mir-4658, hsa-mir-588,
hsa-mir-548l, hsa-mir-6831, hsa-mir-4485, hsa-let-7i, hsa-mir-613, hsa-mir-5692b, hsa-mir-553, hsa-mir-5695, hsa-mir-6797, hsa-mir-128-1, hsa-mir-4646, hsa-mir-4742, hsa-mir-4706, hsa-mir-548a-3
